histidine ammonia-lyase activity
Rattus norvegicus, Gene Ontology annotations

Catalysis of the reaction: L-histidine = trans-urocanate + NH4+.

Identifier: GO:0004397
Parent terms: is a ammonia-lyase activity
Aspect: molecular function
Evidence codes: IBA biological aspect of ancestor; IDA direct assay; IEA electronic annotation; ISO sequence orthology

Genes annotated directly (1):
- Hal (histidine ammonia lyase): enables, IDA PMID:12376330; IDA PMID:9432011; IEA; IBA; 1 more
